Set: RITS complex
Species: Homo sapiens
Database: Enrichr library Jensen COMPARTMENTS
Set type: proteins located in a subcellular compartment
Resource: http://compartments.jensenlab.org/

Genes (35):
- DDR1 (discoidin domain receptor tyrosine kinase 1)
- AGO1 (argonaute RISC component 1)
- RPS6 (ribosomal protein S6)
- MT-ND1 (mitochondrially encoded NADH dehydrogenase 1)
- CD52 (CD52 molecule)
- RIT1 (Ras like without CAAX 1)
- AGO2 (argonaute RISC catalytic component 2)
- CD22 (CD22 molecule)
- DIS3 (DIS3 exosome endoribonuclease and 3'-5' exoribonuclease)
- FURIN (furin, paired basic amino acid cleaving enzyme)
- HSPE1 (heat shock protein family E (Hsp10) member 1)
- HSPA9 (heat shock protein family A (Hsp70) member 9)
- TNFRSF8 (TNF receptor superfamily member 8)
- MCL1 (MCL1 apoptosis regulator, BCL2 family member)
- EEF2 (eukaryotic translation elongation factor 2)
- DICER1 (dicer 1, ribonuclease III)
- PIWIL1 (piwi like RNA-mediated gene silencing 1)
- OXTR (oxytocin receptor)
- CNOT4 (CCR4-NOT transcription complex subunit 4)
- SUV39H1 (SUV39H1 histone lysine methyltransferase)
- TNRC6A (trinucleotide repeat containing adaptor 6A)
- TG (thyroglobulin)
- AMD1 (adenosylmethionine decarboxylase 1)
- SPICE1 (spindle and centriole associated protein 1)
- AMBN (ameloblastin)
- CENPA (centromere protein A)
- MSLN (mesothelin)
- CD46 (CD46 molecule)
- ASAP2 (ArfGAP with SH3 domain, ankyrin repeat and PH domain 2)
- MATK (megakaryocyte-associated tyrosine kinase)
- PIWIL4 (piwi like RNA-mediated gene silencing 4)
- TXN (thioredoxin)
- TMPRSS15 (transmembrane serine protease 15)
- MT-TT (mitochondrially encoded tRNA threonine)
- HSPA1A (heat shock protein family A (Hsp70) member 1A)
